normal RNA level during cellular response to hypoxia
Schizosaccharomyces pombe, PomBase single-locus phenotype annotations

A cell phenotype observed in the vegetative growth phase of the life cycle in which the amount of RNA measured in a cell during a cellular response to hypoxia is normal (i.e. indistinguishable from wild type). Total RNA or a specific RNA may be affected.

Identifier: FYPO:0001260
Synonyms: normal RNA level during cellular response to hyperoxic stress; normal RNA level during cellular response to hypoxia during vegetative growth; normal RNA level during cellular response to increased oxygen tension; normal transcript level during cellular response to hypoxia
Parent terms: is a normal RNA level during vegetative growth

Genes whose perturbation gives this phenotype (1):
- ofd2 (2-oxoglutarate-Fe(2+) oxygenase superfamily protein Ofd2): ofd2-H132A (amino_acid_mutation, Not assayed or wild type, transcript expression level) PMID:22235339; ofd2delta (deletion, transcript expression level) PMID:22235339
